# positive regulation of fat cell differentiation

Organism: Sus scrofa
Source: Gene Ontology annotations
Aspect: biological process
Evidence codes: IBA biological aspect of ancestor; IEA electronic annotation; ISS sequence or structural similarity

Any process that activates or increases the frequency, rate or extent of adipocyte differentiation.

Genes annotated directly (6):
- ADIG (adipogenin): involved in, ISS
- A0A287BKN3: involved in, IBA
- CMKLR1 (chemerin chemokine-like receptor 1): involved in, ISS; IEA
- SYAP1 (synapse associated protein 1): involved in, IBA; IEA
- WDFY2 (WD repeat and FYVE domain containing 2): involved in, IBA; IEA
- ADIRF (adipogenesis regulatory factor): involved in, IEA; IBA

Genes annotated directly: involved in, IEA (10):
- CREB1 (cAMP responsive element binding protein 1)
- LRP5 (LDL receptor related protein 5)
- ZBTB16 (zinc finger and BTB domain containing 16)
- NOCT (nocturnin)
- ASXL2 (ASXL transcriptional regulator 2)
- RARRES2 (retinoic acid receptor responder 2)
- GDF3 (growth differentiation factor 3)
- SULT1E1 (sulfotransferase family 1E member 1)
- MEDAG (mesenteric estrogen dependent adipogenesis)
- LPL (lipoprotein lipase)

Further genes annotated to more specific terms (8):
- BMP7 (bone morphogenetic protein 7)
- CBX4 (chromobox 4)
- LOC102165761 (heterogeneous nuclear ribonucleoprotein U)
- METRNL (meteorin like, glial cell differentiation regulator)
- PIM1 (Pim-1 proto-oncogene, serine/threonine kinase)
- PTGS2 (prostaglandin-endoperoxide synthase 2)
- VSTM2A (V-set and transmembrane domain containing 2A)
- ZBTB7B (zinc finger and BTB domain containing 7B)

Identifier: GO:0045600
Synonyms: positive regulation of adipocyte cell differentiation; positive regulation of adipocyte differentiation; up regulation of fat cell differentiation; up-regulation of fat cell differentiation; upregulation of fat cell differentiation
Parent terms: is a positive regulation of cell differentiation; is a regulation of fat cell differentiation
Regulates: positively regulates fat cell differentiation
Child terms with annotated genes: positive regulation of brown fat cell differentiation (8)
